Organism: Homo sapiens
Source: Enrichr library Metabolomics Workbench Metabolites 2022
Set type: enzymes and proteins linked to a metabolite
Resource: https://www.metabolomicsworkbench.org/

Genes (199):
ACACA, ACACB, ACLY, ACSL1, ACSL3, ACSL4, ACSL5, ACSL6, ACSM1, ACSM2A, ACSM2B, ACSM4, ACSM5, ACSS1, ACSS2, ACSS3, ADCY1, ADCY10, ADCY2, ADCY3, ADCY4, ADCY5, ADCY6, ADCY7, ADCY8,
ADCY9, ADK, AK1, AK2, AK5, ASNS, ASS1, CAD, CARNS1, CARS2, CERK, CHKA, CHKB, CKB, CKM, CKMT1A, CKMT1B, CKMT2, CMPK1, CMPK2, COASY, CPS1, CTPS1, CTPS2, DARS2,
DCK, DGKA, DGKB, DGKD, DGKE, DGKG, DGKH, DGKI, DGKK, DGKQ, DGKZ, DGUOK, DPH6, DTYMK, EARS2, ENPP1, ENTPD8, ETNK1, ETNK2, FARS2, FARSA, FARSB, FLAD1, FPGS, GALK1,
GART, GCK, GCLC, GCLM, GK, GK2, GLUL, GLYCTK, GMPS, GNE, GPHN, GSS, GUK1, HARS2, HK1, HK2, HK3, HLCS, IARS2, IP6K1, IP6K2, IPMK, IPPK, ITPK1, ITPKA,
ITPKB, ITPKC, KHK, LARS2, LIG1, LIG3, LIG4, MARS2, MAT1A, MAT2A, MAT2B, MCCC1, MCCC2, MMAB, MOCS3, MTHFD1, MTHFD1L, MTHFS, MVD, MVK, NADK, NADSYN1, NAGK, NAPRT, NARS2,
NME1, NME1-NME2, NME2, NME4, NME6, NMNAT1, NMNAT2, NMNAT3, NMRK1, NTPCR, NUDT5, OPLAH, PAICS, PANK1, PANK2, PANK3, PARS2, PC, PCCA, PCCB, PDXK, PFAS, PFKL, PFKM, PFKP,
PGK1, PI4K2A, PI4K2B, PI4KA, PI4KB, PIK3C2A, PIK3C2B, PIK3C2G, PIK3C3, PIK3CA, PIK3CB, PIK3CD, PIK3CG, PIK3R1, PIK3R2, PIKFYVE, PIP4K2A, PIP4K2B, PIP5K1A, PIP5K1B, PIP5K1C, PKLR, PKM, PMVK, PPCS,
PPIP5K1, PPIP5K2, PRPS1, PRPS1L1, PRPS2, RARS2, RBKS, RFK, SARS2, SEPHS2, SLC27A5, SPHK1, SPHK2, ST20-MTHFS, TARS2, TK1, TK2, TPK1, UCK1, UCK2, UCKL1, VARS2, WARS2, YARS2

Gene list: ATP
